CREG2 (Homo sapiens): relations recorded in curated interaction databases

CREG2 interacts with GLDC (BioGRID) [PMID 33961781]; TRIM25 (BioGRID) [PMID 29117863]; USP53 (BioGRID) [PMID 35654790].